Organism: Homo sapiens
Source: Enrichr library Rummagene signatures
Set type: gene sets mined from supplementary tables of open-access papers
Resource: https://rummagene.com/

Labelled down (840):
SCN2A, DNAJC6, MAP1A, SMIM10L2B, SAMD11, PCDH11X, OTUD7A, HR, RFTN2, L1CAM, TNK2, PPFIA2, CACNA1I, SLC6A1, GRIA2, GRM5, PLP1, PAK5, SYT4, CPEB3, PLCB1, ALDOC, LHX5, CHRM1, PCDH15,
GABRD, PRKCB, RADX, DDX25, SLC25A48, DOK6, IGFBPL1, RAB3IP, AKAP11, MYCN, AFF3, STMN2, CD24, KLHL32, SYNGR1, MMD2, CREG2, FASN, RAB3C, PDIA2, KCNN1, WNK2, NDN, ST8SIA3, LSAMP,
GLCCI1, ZDHHC22, TAFA5, IQSEC3, PPM1L, FCHSD2, DSCAM, KCNK3, RIMS1, KCNC1, SERINC5, LRRC4C, MYT1L, RPS6KA6, LGR5, HTR1A, GLP1R, KCNQ2, CKMT1A, TPPP, RAB3A, AKR1C4, SHD, CAMK4, HECW1,
F5, TMEFF2, ADCYAP1R1, MACROH2A2, DYNC1I1, TLCD3B, CECR2, TNRC6C, MGAT4C, KCNJ9, SLC8A3, CELF5, ADAM22, GPRIN1, ZMYND11, SLC15A2, SYT1, KAT6B, SSTR1, HPSE2, UNC79, AMER3, TAFA1, NKAIN4, AMH,
MXI1, H2AC25, CYFIP2, HCN1, CDH18, SAPCD2, SHISA7, SULT4A1, ATP8A2, LRP4, CHRM4, GABRB2, PTPN5, GABBR2, HAPLN1, TMEM151B, SLC16A9, OLIG2, PCDH11Y, KIAA1755, ELAVL2, STUM, PIANP, GPR158, TAGLN3,
TMEM132D, MAP2, TAFA2, LRRC4, CPLX2, ATP6V1G2, FAM169A, ALDH1L2, ELMO1, RGR, ZNF488, NALCN, CAMK2A, LRFN5, ABAT, TMEM271, HES5, GRAMD1B, ENHO, NECAB2, KCTD16, ANK3, RICTOR, PTCH1, AJAP1,
MMP24, ADGRB3, AKT3, VIPR2, TMEM121B, NEU4, UBE2QL1, GRIN2B, TUNAR, PID1, PCDH7, NRXN1, ASIC1, SPIRE1, CRTAC1, CRHR1, NKAIN2, ALDH2, MYCL, RGS7, VWA5B2, GDPD1, B3GALT2, GALNT17, UNC5A,
CALCRL, PAK3, IL1RAPL1, SLC22A6, PPP1R9A, FXYD6, PLCL1, LINGO1, ADGRB1, CHGB, KCNAB1, GDF10, TSPAN7, ARFGEF3, PLPPR3, INA, FGF12, ALDH5A1, VAT1L, SAMD8, CDH22, MYCBP2, SHANK2, SLCO1A2, PCSK2,
LRRN1, SPOCK1, PHYHIP, ERBB4, SEMA4G, SCAMP5, PLEKHH1, SYP, CHD7, OPALIN, MTMR7, KIF26A, SOX6, GOLGA7B, MTSS2, STXBP6, LHFPL3, WASF1, NRSN1, SVOP, MMP16, SOX8, GRID1, MPPED1, NAPB,
SLITRK5, SMAD9, PCSK6, PACSIN1, RIPPLY2, BRSK2, NTRK2, PODXL2, GRIA4, LRRTM2, CLEC4F, CADPS, CXXC4, PLEKHA6, TMEM63C, GABRA5, SV2B, SLC1A2, SLC17A7, DLL3, DLGAP3, ATP2B2, DLL1, CCK, SLITRK2,
NALF1, GPR75, ZDHHC11, BASP1, PRSS35, CLASP2, RGMB, GABRG2, ARHGAP44, KCNQ5, FREM3, BSN, AMZ1, KCNIP3, LRIT2, GAREM2, ASIC4, TSPOAP1, SPTBN2, CHGA, RGS11, GNAO1, HMGCLL1, GRIN3A, CRLF1,
RUNDC3A, ZBTB16, TMEM35A, DGKI, ACTL6B, HMGN5, ATOH8, RTN1, DPP10, CCDC85A, MCF2, MTURN, UNC80, CACNA2D3, RBFOX3, TSHR, DUSP26, MDGA2, SCN2B, EPHB1, FAXC, TSPYL2, SEPTIN3, ELAVL3, TMCC2,
FA2H, PRKG2, NEFL, SEMA3D, LRP1B, AP3B2, SLC1A4, CD38, PPP2R2C, CSMD3, GPR17, RAB27B, CAMSAP3, NT5C1A, CELF3, KIF1A, ARHGDIG, MYO16, GPR45, PNMA3, SCN3B, NAP1L3, SNAP91, CKMT1B, ANGPTL2,
GFRA1, ATP9A, GABRA3, MAPT, CAMKV, CRACD, EEPD1, KIAA0513, AK5, SCN1A, SHISAL1, KHDRBS2, KIF5C, KIAA1549L, TOX3, TMEM132C, SLC8A2, JPH4, SOX3, DPYSL4, SBK1, RET, FRY, ST8SIA2, SYN2,
DRP2, ATCAY, DLG5, PTPRT, VSTM2B, GNAL, CMTM5, HMGCS1, STOX1, PRKCG, EHD3, KSR2, CPNE5, CACNA2D1, GRIK2, ELFN2, RAB11FIP4, SHANK1, GPR27, CUX2, CALY, CDK5R2, NCAM1, NCAM2, TUBB4A,
CRY2, REPS2, JAKMIP1, FAM171A1, LIMS2, ZDHHC11B, PLCH2, INSYN1, CACNA1B, DNM3, DLGAP1, UGT8, HIPK2, FBLL1, PHF24, SCN3A, FBXL16, DNAJC12, DGCR6, AMOTL2, CABP1, CNTN1, DLG2, CDK5R1, OLFM1,
PPP1R1A, OPCML, DACH2, KIF5A, ADGRA1, NEGR1, MEX3B, MYCLP1, GRIK4, ABCC8, KIF21B, SELL, JAKMIP3, SMIM18, MAL2, FAM163B, TMEM100, HMX1, SNCB, SULF2, TRIM67, GLUD1, XKR7, ATP1A3, OLIG1,
COL26A1, KIF13A, PHF21B, KCNN3, NTNG2, GALNT13, CNTNAP5, ADARB2, P2RX7, NKAIN1, KCNC2, SYT13, PCDHGC4, WNT7B, CAMK2G, DST, SNCG, SMIM10, KCNB1, DISP3, ACSL6, RBFOX1, CELSR3, CLVS2, CACNG3,
RAB6B, CNNM1, CADM2, PDE1A, CNTNAP4, HSPA12A, HDAC4, FGF13, EPOP, NPPA, PHACTR1, CBLN1, CYS1, CACNA1E, BTBD17, MKX, KCNK12, MAST1, ADHFE1, PRDM8, KCNJ10, PDE2A, DOCK3, SCN8A, ZRANB1,
CASKIN1, DAAM2, CGREF1, CORO6, BCL7A, GRIA3, LRRTM3, NPY, LRTM2, FAIM2, SUSD5, RNF112, PDZD8, RNF150, FERMT1, DGCR6L, GNAI1, NOG, TTC3, GABRB1, FXYD6P3, FRRS1L, CACNG2, FRA10AC1, ACVR2B,
FAM171A2, GABRB3, SYN3, GDAP1L1, MEGF11, TET1, VSNL1, OPHN1, ARHGAP36, GLUD2, DGKK, ZMIZ1, TMEM196, SLC12A5, SLIT1, CCSER2, AKAP6, SOX1, ZNF25, SEC31B, GRIA1, NTSR2, ANKS1B, GDAP1, TNR,
MAPK8, CLSTN2, SST, CARMIL3, KLRC1, LMTK1, ZNF804A, CDH20, SCRT1, SATB1, MOB3B, NETO1, SRRM3, KCNN2, SLC2A13, NUDT10, ASB13, PPP1R16B, PTPRD, THSD4, STX1B, CPLX1, BEX2, MAPK8IP2, ZNF248,
MICAL3, NMNAT2, SLC4A10, SUSD4, NTM, KLRC4-KLRK1, SLC38A1, CMTM4, NSUN6, PDGFRA, NECTIN1, MGAT3, KCNJ3, SSTR2, IRAG1, NAP1L2, MRO, INSYN2B, CSRNP3, SORCS3, GALNT9, BEST3, IGSF9B, SEMA6B, ACBD7,
UPK2, SNX22, SMCP, DGKB, ZCCHC24, AKR1C1, RTN4R, PEX5L, DIP2C, ATRNL1, PDE8B, CTNNA3, RANBP17, FAM222A, NRXN2, NDST4, IRX2, ARPP21, BCAN, RGS9, CALN1, ARHGAP32, CHRNB2, TTC9B, SMIM10L2A,
PABPC5, NSG2, ADGRL3, SEZ6, GRIN1, OMG, HECTD4, TCF12, MARCHF4, PGAP4, CDH10, SFRP2, SLC32A1, DHTKD1, RHBDL3, HRH3, VSTM2A, PVALB, SCRT2, HTR2A, CBLN2, DAPL1, CSMD1, FSTL5, TJP2,
SOX4, CDH13, PRKCZ, SYN1, KLRC4, NRG3, GNG4, LUZP2, RCOR2, LRIG1, CNTFR, SRRM4, CTTNBP2, CHRNA4, ALCAM, ANK1, WDR86, NOL4, USP54, DCX, TMEM132B, INSM2, ANKRD26, ADCY2, MN1,
TRAM1L1, YPEL4, SNAP25, ATP8A1, SGSM1, SYT9, SLC1A1, SH3GL2, CABLES1, SEZ6L, MYT1, KCND2, GJB6, ERC2, IFITM10, GDNF, GLRA3, DTX4, SPX, TTPA, DDN, DUSP9, GRID2, RAPGEF4, SLITRK1,
CACNA2D2, ELAVL4, KIF3C, SYNPR, PRKCE, CLGN, NXPH1, SPON1, HIP1R, POLR2F, GAD1, ZC3H12B, RND1, ARMCX4, MARCHF8, IGFN1, FAM167A, CNTNAP2, LGI3, GABRG1, CTIF, FHDC1, HERC1, TMEM179, RIMS3,
ZNF423, PPP4R4, CHD5, JADE3, USP49, KCNH1, PRR36, LHFPL4, LONRF2, ATP2B3, KMT2A, GRIN2C, HES6, P2RX6, GABBR1, RGS7BP, TACR1, RPRM, RASL10A, PRLHR, EYA1, LRATD2, PNCK, RANBP3L, CDHR1,
JPH3, PTPRN, ZNF711, PDZD4, PTGDS, LRRTM1, BEX1, NET1, STXBP1, PLPPR1, THRA, GAD2, RAP2A, PSD2, PCBP3, DSCAML1, RASGEF1C, WSCD2, USP43, CA10, GAL3ST1, GABRA1, SH3GL3, KLRK1, MAGEE1,
PHACTR3, FRMPD3, VAX2, ADGRV1, HPCAL4, FLRT1, WASF3, CELF4, NEFM, RUNX1T1, NTN4, MYO5A, VPS13D, SPHKAP, SLC6A17, MYORG, CSDC2, TUB, TOX, SLC24A3, TEF, AMER2, SGCD, KCTD4, CNTN3,
LRRC8A, ADCY5, FAM110B, SMOC1, CACNA1A, HLF, FGFBP3, BRINP1, NBEA, SLC1A6, KCNIP2, PHYHIPL, STMN4, ABLIM3, ETNPPL, PNMA8B, KCNJ11, PER3, CHST1, CAMK1D, GREB1L, VEPH1, CLEC2L, SCD, FAM13C,
NPTXR, TMOD2, KCNH8, FUT9, UNC13A, LRRTM4, RASGRF1, PSD, BMP2, CACNG4, SPOCK3, KLRC2, SLC25A27, SLC24A4, RIMS2, BCR, AFF2, SMIM45, NKD1, MYH7, TMEM130, NDRG2, IL9, SLC7A14, AKR1C3,
RAB33A, LINC02210-CRHR1, EPHA10, SCG3, PIK3R1, FRMPD1, KIF3A, USH1C, ST6GAL2, PAIP2B, SYT16, NUDT11, SMPD3, GGTA1, AKR1C2

Gene list: PMC9249059-DataSheet 1.xlsx-Table S11-Only Down-related Genes
Study: PMC9249059
